microRNA set: regulation of macrophage activation (GO:0043030)
Species: Homo sapiens
Database: miEAA, GO Annotations indirect mature

microRNAs (190):
hsa-miR-615-3p, hsa-miR-302e, hsa-miR-30c-2-3p, hsa-miR-877-3p, hsa-miR-6511a-5p, hsa-miR-6780b-3p, hsa-miR-4676-3p, hsa-miR-3126-5p, hsa-miR-6801-5p, hsa-miR-3689b-3p, hsa-miR-1207-5p, hsa-miR-6875-5p, hsa-miR-4482-3p, hsa-miR-4736, hsa-miR-1910-3p, hsa-miR-6839-5p, hsa-miR-501-5p, hsa-miR-6889-3p, hsa-miR-30c-1-3p, hsa-miR-106b-5p, hsa-miR-4753-3p, hsa-miR-505-3p, hsa-miR-548s, hsa-miR-1288-5p, hsa-miR-340-5p,
hsa-miR-19b-3p, hsa-miR-6883-5p, hsa-miR-548ah-5p, hsa-miR-623, hsa-miR-4692, hsa-miR-302c-3p, hsa-miR-7850-5p, hsa-miR-3609, hsa-miR-335-5p, hsa-miR-4659a-3p, hsa-miR-7150, hsa-miR-516a-3p, hsa-miR-526b-3p, hsa-miR-4257, hsa-miR-7109-3p, hsa-miR-485-3p, hsa-miR-6749-3p, hsa-miR-302b-3p, hsa-miR-6737-3p, hsa-miR-149-3p, hsa-miR-6861-3p, hsa-miR-520g-3p, hsa-miR-627-3p, hsa-miR-27a-3p, hsa-miR-26a-5p,
hsa-miR-6736-3p, hsa-miR-3187-3p, hsa-miR-6847-5p, hsa-miR-302a-3p, hsa-miR-744-5p, hsa-miR-6873-5p, hsa-miR-7108-3p, hsa-miR-520a-3p, hsa-miR-26b-5p, hsa-miR-7844-5p, hsa-miR-4796-3p, hsa-miR-373-3p, hsa-miR-216b-5p, hsa-miR-20a-5p, hsa-miR-887-5p, hsa-miR-525-5p, hsa-miR-19a-3p, hsa-miR-4691-5p, hsa-miR-4782-5p, hsa-miR-7847-3p, hsa-miR-451a, hsa-miR-5706, hsa-miR-3180-5p, hsa-miR-5589-5p, hsa-miR-4465,
hsa-miR-520d-3p, hsa-miR-520h, hsa-miR-6728-3p, hsa-miR-211-5p, hsa-miR-588, hsa-miR-7107-5p, hsa-miR-943, hsa-miR-6832-3p, hsa-miR-548az-5p, hsa-miR-1269b, hsa-miR-940, hsa-miR-548n, hsa-miR-146a-5p, hsa-miR-6799-5p, hsa-miR-32-5p, hsa-miR-3649, hsa-miR-302d-3p, hsa-miR-204-5p, hsa-miR-6780a-5p, hsa-miR-1299, hsa-miR-20b-5p, hsa-miR-520a-5p, hsa-miR-516b-5p, hsa-miR-6833-5p, hsa-miR-4659b-3p,
hsa-miR-6809-3p, hsa-miR-4728-5p, hsa-miR-1228-5p, hsa-miR-1273h-5p, hsa-miR-516b-3p, hsa-miR-4520-2-3p, hsa-miR-4780, hsa-miR-4755-5p, hsa-miR-548t-5p, hsa-miR-17-5p, hsa-miR-4695-3p, hsa-miR-520e-3p, hsa-miR-520c-3p, hsa-miR-1-3p, hsa-miR-6819-3p, hsa-miR-6875-3p, hsa-miR-106a-5p, hsa-miR-520b-3p, hsa-miR-4438, hsa-miR-5006-3p, hsa-miR-1269a, hsa-miR-6893-5p, hsa-miR-3689a-3p, hsa-miR-3938, hsa-miR-1827,
hsa-miR-6506-5p, hsa-miR-7159-3p, hsa-miR-4435, hsa-miR-452-5p, hsa-miR-4731-5p, hsa-miR-6788-5p, hsa-miR-8058, hsa-miR-6881-3p, hsa-miR-5584-3p, hsa-miR-6808-5p, hsa-miR-150-5p, hsa-miR-1297, hsa-miR-186-3p, hsa-miR-196b-5p, hsa-miR-2682-3p, hsa-miR-6877-3p, hsa-miR-302c-5p, hsa-miR-183-3p, hsa-miR-3614-5p, hsa-miR-7106-5p, hsa-miR-372-3p, hsa-miR-130b-5p, hsa-miR-6785-5p, hsa-miR-378j, hsa-miR-676-5p,
hsa-miR-4529-3p, hsa-miR-6778-3p, hsa-miR-543, hsa-miR-124-3p, hsa-miR-181a-5p, hsa-miR-519d-3p, hsa-miR-5008-3p, hsa-miR-7151-3p, hsa-miR-93-5p, hsa-miR-7157-3p, hsa-miR-6817-3p, hsa-miR-3689c, hsa-miR-30b-3p, hsa-miR-6500-3p, hsa-miR-6781-3p, hsa-let-7d-5p, hsa-miR-193b-3p, hsa-miR-1234-3p, hsa-miR-7162-5p, hsa-miR-4637, hsa-miR-6505-5p, hsa-miR-5009-5p, hsa-miR-619-5p, hsa-miR-892c-3p, hsa-miR-320a-3p,
hsa-miR-6792-3p, hsa-miR-2115-5p, hsa-miR-125b-5p, hsa-miR-3670, hsa-miR-6787-3p, hsa-miR-4752, hsa-miR-4763-3p, hsa-miR-4701-5p, hsa-miR-586, hsa-miR-4514, hsa-miR-512-3p, hsa-miR-769-5p, hsa-miR-216a-5p, hsa-miR-4258, hsa-miR-6779-5p
